# 17213814-Table2

Organism: Homo sapiens
Source: Harmonizome dataset GeneSigDB Published Gene Signatures
Set type: PubMedID
Association: gene-PubMedID associations by PubMedID of publication reporting gene signature
Measurement: association by data aggregation

Genes (50):
ARFGEF2, ARMC9, ASNS, ATP5F1B, ATP5MF, ATP5PO, BANF1, C1orf198, CCNDBP1, COL3A1, CSTPP1, CYB5B, DHFR, EGFR, EIF3F, EPC1, FCGR1A, FLI1, FMNL1, H2AZ1, H4C15, HEATR4, IARS2, IFITM2, IFITM3,
LDHA, MBOAT7, MDH1, MDH2, MON1B, MTX2, NDUFA2, NDUFC1, PGK1, PPIH, PPP1CC, PREPL, PSAT1, PTCD3, PTMA, RSU1, SERPINB2, SET, SIGMAR1, SLC4A5, TMSB4X, TRIM28, UBALD2, UGGT2, UQCR10

Study: PMID:17213814
Link: http://genesigdb.org/genesigdb/signaturedetail.jsp?signatureId=17213814-Table2
